GO term: endothelial cell chemotaxis
Species: Mus musculus
Database: Gene Ontology annotations
Description: The directed movement of an endothelial cell guided by a specific chemical concentration gradient. Movement may be towards a higher concentration (positive chemotaxis) or towards a lower concentration (negative chemotaxis).
Identifier: GO:0035767
Parent terms: is a endothelial cell migration; is a cell chemotaxis
Child terms with annotated genes: endothelial cell chemotaxis to fibroblast growth factor (1)
Aspect: biological process
Evidence codes: IDA direct assay; IEA electronic annotation; IMP mutant phenotype; ISO sequence orthology; ISS sequence or structural similarity

Genes annotated directly (5):
- Ccn3 (cellular communication network factor 3): involved in, ISS; IEA; ISO
- Hmgb1 (high mobility group box 1): involved in, IDA PMID:16365390
- Plekhg5 (pleckstrin homology and RhoGEF domain containing G5): involved in, IMP PMID:21543326
- Rab13 (RAB13, member RAS oncogene family): involved in, IMP PMID:21543326
- Vegfa (vascular endothelial growth factor A): involved in, ISS; IEA; ISO

Genes annotated directly: involved in, IEA; ISO (5):
Nr4a1, Gab1, Egr3, Nrp1, Coro1b

Further genes annotated to more specific terms (1):
Cxcl13
